# mitochondrial derivative

Organism: Drosophila melanogaster
Source: Gene Ontology annotations
Aspect: cellular component
Evidence codes: IDA direct assay

The major and minor mitochondrial derivatives are the mitochondria of the sperm tail and derive by the unfolding of the Nebenkern during flagellum elongation.

Genes annotated directly (2):
- dj (don juan): located in, IDA PMID:16477641; IDA PMID:9788872
- djl (don juan like): located in, IDA PMID:16477641

Further genes annotated to more specific terms (25):
- S-Lap8 (Sperm-Leucylaminopeptidase 8)
- HtrA2 (HTRA2-related serine protease)
- Mer (Merlin)
- S-Lap4 (Sperm-Leucylaminopeptidase 4)
- muc (midline uncoordinated)
- bb8 (big bubble 8)
- loopin-1 (loopin-1)
- Rae1 (Rae1)
- S-Lap1 (Sperm-Leucylaminopeptidase 1)
- vib (vibrator)
- S-Lap2 (Sperm-Leucylaminopeptidase 2)
- CatB (Catalase B)
- S-Lap5 (Sperm-Leucylaminopeptidase 5)
- porin (porin)
- CG1640 (uncharacterized protein)
- Sprn (Spermitin)
- Pink1 (PTEN-induced putative kinase 1)
- Fum2 (Fumarase 2)
- sea (scheggia)
- S-Lap7 (Sperm-Leucylaminopeptidase 7)
- mil (milkah)
- S-Lap3 (Sperm-Leucylaminopeptidase 3)
- ScsbetaA (Succinyl-coenzyme A synthetase beta subunit, ADP-forming)
- Cat (Catalase)
- slmo (slowmo)

Identifier: GO:0016007
Parent terms: is a intracellular membrane-bounded organelle
Child terms with annotated genes: Nebenkern (10); major mitochondrial derivative (15)
